Organism: Mus musculus (genes given as human orthologs)
Source: Harmonizome dataset ChEA Transcription Factor Binding Site Profiles
Set type: transcription factor binding site profile
Association: gene-transcription factor binding site profile associations from low-throughput or high-throughput transcription factor functional studies
Measurement: association by data aggregation

Genes (990):
A1BG, AADAT, ABCC2, ABCD4, ABCF2, ABHD8, ABI2, ABLIM1, ABTB3, ACACA, ACACB, ACKR1, ACSL5, ACSS1, ADAM12, ADAM19, ADAMTS2, ADAMTS6, ADD3, ADGRD1, ADGRE5, ADGRL2, ADK, AEBP2, AGR3,
AHI1, AK5, AKT2, ALDH1B1, ALK, ALKBH8, AMMECR1, AMPH, ANK1, ANKAR, ANKLE2, ANKRD12, ANKRD13A, ANP32A, ANXA10, AP2M1, AP2S1, AP4E1, APBB1IP, APLF, APOB, APOBEC1, APPL2, ARG1, ARHGAP10,
ARHGAP17, ARHGEF1, ARHGEF10, ARHGEF3, ARID5B, ARL4A, ARL4C, ARMC2, ARSK, ASAP1, ASPH, ASTN2, ATAD5, ATF5, ATG2A, ATG5, ATOH7, ATP2A2, ATXN10, AUTS2, AVEN, AXIN2, AZI2, B3GNT1, B3GNT7,
B4GALT1, BACE2, BAG1, BAIAP2, BANP, BARHL2, BARX2, BBS9, BCOR, BDKRB2, BMI1, BMP4, BRME1, BSND, BTBD9, BTG1, BUB3, C1orf159, C1QTNF1, C1QTNF3, C2CD5, C5orf52, C6orf118, CABIN1, CACNA1C,
CACNA1S, CACYBP, CADPS, CALCOCO1, CAMKMT, CAMTA1, CAPN15, CASZ1, CATSPERB, CAVIN1, CBFA2T2, CBR4, CBY2, CCDC141, CCDC85A, CCNC, CCND2, CCNL1, CCP110, CD244, CD33, CD86, CD9, CDH12, CDH4,
CDK14, CDK5RAP2, CDKN2AIP, CDYL, CELSR1, CEP112, CFAP299, CFAP418, CHCHD3, CHD1, CHD2, CHIC2, CHL1, CHMP4B, CHN2, CHRDL1, CHST10, CHST15, CHST3, CIITA, CLEC16A, CLEC4M, CLPB, CLSTN2, CLTC,
CLYBL, CNGB3, CNOT2, CNOT6, CNOT8, CNPY1, CNR1, CNTN1, COBL, COCH, COL13A1, COL14A1, COL16A1, COL18A1, COL23A1, COL4A6, COPS5, CORIN, CPD, CPNE8, CREB5, CREBL2, CRH, CRKL, CRYGN,
CRYGS, CSGALNACT1, CSMD3, CSNK1A1, CSPG5, CSRNP1, CTBP2, CTDP1, CTF1, CTIF, CTLA4, CTNNA1, CTPS1, CTU1, CYB561D2, CYP4F8, CYRIA, DAAM1, DACT1, DAD1, DAGLA, DAP, DCSTAMP, DDIT4, DDX23,
DDX47, DENND2C, DESI2, DFFA, DGUOK, DHX58, DIAPH1, DIAPH3, DIP2C, DIS3, DKK1, DLG4, DLGAP2, DLGAP3, DLGAP4, DMRT1, DNAJA2, DNAJC1, DNAJC18, DNASE1, DNMT3A, DNMT3B, DOCK1, DOCK2, DOK5,
DPEP3, DPM1, DPPA3, DPY19L1, DR1, DSTYK, DTD1, DTNB, DTWD1, DTWD2, DYNC1I2, EBF1, ECHDC2, EDEM3, EDIL3, EEA1, EFCAB11, EFCAB3, EFR3A, EGF, EGR2, EHMT1, EIF4A2, EIF4EBP1, ELAVL2,
ELOVL6, ELP6, EML6, EMP1, ENAH, EOMES, EPB41L3, EPC1, EPHB1, EPHB4, EPS15L1, EPS8, ERBB4, ERMP1, ETFBKMT, ETS1, EXD1, EXOC5, EXT1, EZH2, FAABTP, FAHD1, FAM110C, FAM124B, FAM13C,
FAM53A, FAM78B, FAM91A1, FANCL, FAR1, FARS2, FARSA, FASTKD1, FAT1, FBLIM1, FBXL19, FBXO22, FBXO27, FBXO47, FBXO8, FER, FGFR2, FGR, FHDC1, FIG4, FILIP1L, FLI1, FLRT2, FLT1, FOXN3,
FOXO1, FOXP4, FREM2, FRMD4A, FRMPD1, FRYL, FRZB, FSTL5, FTO, FUBP3, FYCO1, FZD2, FZD8, GALNT10, GALNT14, GALNT7, GALNTL6, GALR1, GAN, GATA3, GBE1, GCNT1, GDF6, GFM1, GFUS,
GGPS1, GGTA1P, GHR, GJA1, GLCCI1, GLDC, GLI2, GLIS2, GLIS3, GMPR2, GNG10, GOT2, GPBP1, GPC4, GPC6, GPR151, GPR83, GPRASP3, GRAMD2B, GRHL2, GRSF1, GSE1, GSK3A, GSPT1, GSX2,
GTF2A1, GTF2H4, GTPBP2, GYPA, GZMK, H2AC11, HACE1, HACL2, HAND1, HAS3, HAUS8, HCFC1R1, HDAC9, HDIP1, HEG1, HEPACAM, HESX1, HHIP, HK1, HMGXB4, HNF4A, HOMER3, HOXB1, HOXB13, HPS3,
HRH4, HSD17B3, HSP90B1, HSPB8, HUNK, ICE2, ID2, ID3, IFITM2, IFRD2, IFT122, IFT22, IFT74, IGDCC3, IGFBP7, IL6ST, IMMP2L, INA, ING2, INPP4B, INPP5A, INTS14, INTS9, INVS, IPMK,
IQGAP1, IRAG1, IREB2, IRX6, ISX, ITGA1, ITGA9, ITPR2, ITPRID1, IYD, IZUMO1, JADE1, JARID2, JOSD2, KANK2, KATNAL2, KBTBD7, KCNA2, KCNA3, KCNH1, KCNH5, KCNH8, KCNIP4, KCNJ9, KCNK13,
KCTD15, KCTD3, KHDRBS1, KIAA0825, KIF21A, KIT, KIZ, KLF2, KLF4, KLF5, KLF7, KLF9, KLHDC7A, KLHL28, KRTAP13-1, LARGE1, LARP7, LARS1, LARS2, LDOC1, LEF1, LEFTY1, LEMD1, LGI1, LHFPL6,
LHX6, LIFR, LIN7C, LIPC, LITAF, LMX1B, LNPEP, LOC101928761, LOXL1, LRBA, LRFN2, LRIG1, LRIG2, LRP2, LRRC14B, LRRC20, LTA4H, LTBP1, LTN1, LY86, LYZL1, LZTFL1, M6PR, MACROH2A1, MAD1L1,
MAF1, MAGI1, MAGI2, MAP1B, MAP4K3, MAPK10, MAPKBP1, MAPRE2, MAX, MBIP, MBP, MCF2L, MCL1, MCM2, MCM5, MDC1, MDM2, MED12, MED17, MELTF, METRNL, METTL17, MFSD6, MID1, MLLT6,
MMACHC, MMADHC, MMP2, MOB3B, MORC1, MRPL34, MRPL39, MSL1, MSRA, MSTN, MTA3, MTF2, MTMR12, MTMR3, MTSS1, MTX2, MYBL2, MYC, MYCN, MYO10, MYO1B, MYO3B, MYO9B, MYOF, MYRFL,
NAA38, NABP1, NACC2, NBR1, NCAM1, NCLN, NCOA1, NCOA3, NCOA7, NDC1, NDUFS5, NEDD1, NEDD4L, NEGR1, NEIL3, NELFA, NF2, NFATC4, NFIB, NICN1, NKX2-1, NKX6-1, NOP14, NOS1AP, NPAS3,
NPEPL1, NPFFR2, NPHP3, NPL, NR1D1, NR2E1, NR2F2, NR2F6, NR5A2, NRF1, NSMCE2, NT5DC3, NT5E, NTN1, NTRK2, NUAK1, NUBPL, NUCB2, NUDCD1, NUDT13, NUDT21, NUFIP2, NUP42, NUP88, NUS1,
NUTF2, NXNL2, OASL, OAT, ODF1, OLFM1, OPA1, OPRD1, OR10K2, OR1M1, OR2M3, OR2Z1, OR5B21, ORMDL3, OSBPL5, OSM, OTUD5, OTX2, OVOL1, PAFAH2, PALLD, PALM2AKAP2, PAPPA, PAQR8, PARVG,
PATJ, PAX6, PCCA, PCDH15, PCDH7, PCDH9, PCDHAC1, PCMTD1, PDCD6IP, PDE1A, PDE3A, PDE4D, PDE6D, PDE7A, PDE7B, PDIA5, PDIA6, PDZD2, PEG3, PEMT, PEX11G, PGK1, PHB1, PHC1, PHF12,
PHKG2, PIGK, PIGM, PINK1, PIP5K1A, PIPOX, PIRT, PITRM1, PJA1, PLCB1, PLCG2, PLCL2, PLD1, PLEKHA4, PLEKHA6, PLEKHH2, PLF, PLPP4, PLXDC1, PLXDC2, PMS1, PNP, PNPLA6, PNPLA7, POLQ,
POLR3B, POLR3K, POU4F1, POU5F1, PPARGC1A, PPHLN1, PPM1A, PPM1F, PPP1R9A, PPP2R5B, PPP2R5E, PPP6C, PPRC1, PRCC, PRDM1, PRDM10, PRDM14, PRDM16, PRDM5, PREP, PRKAR2A, PRKCB, PRKD1, PRKG1, PRRC2A,
PRSS54, PTCH1, PTGER2, PTGR3, PTH1R, PTPN3, PTPRG, PTPRT, PUM3, PXK, QRFPR, QTMAN, RAB10, RAB12, RAB29, RAB39B, RAB6A, RABAC1, RAD23B, RAF1, RALGAPA1, RALGPS2, RANBP10, RAP1B, RAP1GAP2,
RAPH1, RASEF, RASIP1, RASSF10, RBFOX1, RBPJ, RDX, REEP3, RELN, RFC3, RFFL, RFX3, RFX4, RGMA, RGS1, RHCG, RHPN2, RIF1, RIMS1, RIMS2, RIN2, RMP64, RND3, RNF150, RNF152,
RNF220, RPGRIP1L, RPL11, RPL14, RPL18, RPL41, RPN2, RPS24, RPS6KA1, RPTOR, RPUSD4, RRS1, RSPH3, RSPO3, RTN4IP1, RUNX1T1, RXRA, RYBP, S100A8, SAE1, SALL1, SALL4, SAP130, SARS1, SASH1,
SAXO6, SCARB2, SCG3, SCMH1, SCN3A, SCN5A, SCN8A, SCNN1G, SCOC, SEC16A, SEC61B, SEC63, SEMA5B, SEMA6A, SENP6, SEPSECS, SERINC3, SERPING1, SERTAD2, SERTAD4, SESN2, SETD6, SEZ6L, SFI1, SFMBT2,
SFXN3, SGK1, SH3PXD2B, SHISA2, SHISA6, SI, SIAH1, SIPA1L2, SIPA1L3, SIRT1, SIT1, SKAP1, SKI, SKOR2, SKP2, SLC12A3, SLC12A4, SLC1A3, SLC25A16, SLC25A24, SLC25A40, SLC28A1, SLC35A3, SLC35B4, SLC35F4,
SLC38A2, SLC39A14, SLC44A3, SLC6A15, SLC7A7, SLC8A3, SLC9A9, SMARCA5, SMCR8, SMOC2, SMPDL3B, SMYD2, SNCA, SNRNP48, SNX10, SNX17, SNX19, SNX27, SOSTDC1, SOX4, SOX5, SOX6, SOX9, SP8, SPAG16,
SPAG17, SPATA9, SPECC1, SPIRE1, SPMAP2L, SPMIP9, SPOCK1, SPRED1, SPTBN1, SQOR, SRP9, SRRM4, SSH3, ST3GAL2, ST6GALNAC3, ST8SIA1, STARD13, STAU1, STC2, STIM1, STK31, STK32B, STK38, STMND1, STRIP2,
STX11, STXBP4, SULF1, SULF2, SUMO3, SUSD6, SVIL, SYT3, SYT7, TAFA4, TANGO6, TBC1D1, TCEA1, TCEANC2, TCF21, TCP11L2, TDH, TEDC1, TENM4, TERF2, TFAP2A, TFAP2C, THAP11, THAP12, THBS2,
THNSL2, THSD4, THSD7B, TIMM13, TIMM22, TLE3, TLK1, TLL1, TMEFF1, TMEM100, TMEM106B, TMEM115, TMEM130, TMEM132D, TMEM161B, TMEM232, TMEM245, TMEM43, TMEM51, TMEM9, TMTC1, TNFAIP8, TNFRSF19, TNPO2, TNPO3,
TOR3A, TOX, TOX3, TP53BP1, TPD52, TPK1, TRAM2, TRAPPC6B, TRAPPC9, TRH, TRIL, TRIM36, TRIO, TRMT5, TRPM3, TRRAP, TSNAXIP1, TTC29, TTLL8, TWF2, TXNL1, TYRO3, UGT1A1, ULK1, UNC13C,
UNK, UPK1A, URI1, USP48, USP5, UTRN, UTS2R, VANGL1, VCAN, VCPIP1, VPS35L, VSTM4, VTI1A, VWA3B, WAPL, WASHC5, WNT16, WNT8A, XRCC2, XRN2, YBX3, YES1, YIPF5, YPEL2, YPEL3,
ZBTB44, ZBTB45, ZBTB7B, ZCRB1, ZDHHC14, ZDHHC2, ZEB2, ZFP42, ZFP90, ZFYVE1, ZFYVE19, ZHX2, ZIC3, ZIC5, ZMAT5, ZNF208, ZNF267, ZNF385B, ZNF423, ZNF428, ZNF502, ZNF521, ZNF560, ZNF565, ZNF566,
ZNF608, ZNF609, ZNF616, ZNF687, ZNF688, ZNF704, ZNF706, ZNF827, ZNRF1, ZNRF2, ZRANB2, ZRANB3, ZSCAN22, ZSWIM4, ZWILCH

Gene list: TBX3-20139965-MESC-MOUSE
Study: PMID:20139965
